Organism: Homo sapiens
Source: Alliance of Genome Resources disease annotations
Evidence codes: IAGP association of genotype and phenotype

Associated genes (1):
- HSPB1 (heat shock protein family B (small) member 1): implicated, IAGP

Disease: Charcot-Marie-Tooth disease axonal type 2F
A Charcot-Marie-Tooth disease type 2 that has material basis in mutation in the gene encoding heat-shock 27-kD protein-1 (HSPB1).
Identifier: DOID:0110163
Synonyms: autosomal dominant Charcot-Marie-Tooth disease type 2F; Charcot-Marie-Tooth disease, neuronal, type 2F; Charcot-Marie-Tooth disease type 2F; Charcot-Marie-Tooth neuronal type 2F; Charcot-Marie-Tooth neuropathy, type 2F; CMT 2F
Parent terms: is a Charcot-Marie-Tooth disease type 2; is a autosomal dominant disease
